p53 binding
Homo sapiens, miEAA, miRPathDB GO Molecular function mature

microRNAs (14):
hsa-miR-125b-5p, hsa-miR-1322, hsa-miR-151a-3p, hsa-miR-155-3p, hsa-miR-155-5p, hsa-miR-185-5p, hsa-miR-21-5p, hsa-miR-214-3p, hsa-miR-222-3p, hsa-miR-26a-5p, hsa-miR-548at-5p, hsa-miR-571, hsa-miR-615-3p, hsa-miR-625-3p
